Organism: Mus musculus
Source: Rat Genome Database disease ontology annotations
Evidence codes: IAGP association of genotype and phenotype; ISO sequence orthology

Genes annotated directly (5):
- Cep78 (centrosomal protein 78): ISO from ClinVar PMID:25741868
- Gnat1 (G protein subunit alpha transducin 1): ISO from ClinVar PMID:25741868
- Grm6 (glutamate receptor, metabotropic 6): ISO from ClinVar PMID:25741868
- Nyx (nyctalopin): ISO from ClinVar PMID:25741868
- Trpm1 (transient receptor potential cation channel, subfamily M, member 1): IAGP from MouseDO; ISO from OMIM; ISO from ClinVar PMID:17576681

Disease: congenital stationary night blindness 1C
A congenital stationary night blindness characterized by autosomal recessive that has material basis in homozygous or compound heterozygous mutation in the TRPM1 gene on chromosome 15q13-q14.
Identifier: DOID:0110867
Synonyms: congenital stationary night blindness 1C autosomal recessive; congenital stationary night blindness, type 1C; CSNB1C; CSNB, complete, autosomal recessive; TRPM1-related condition; TRPM1-RELATED DISORDERS
Parent terms: is a congenital stationary night blindness; is a autosomal recessive disease
